negative regulation of inflammatory response to wounding
Rattus norvegicus, Gene Ontology annotations

Any process that stops, prevents, or reduces the frequency, rate or extent of the inflammatory response to wounding.

Identifier: GO:0106015
Parent terms: is a negative regulation of inflammatory response; is a regulation of inflammatory response to wounding; is a negative regulation of response to wounding
Regulates: negatively regulates inflammatory response to wounding
Aspect: biological process
Evidence codes: IEA electronic annotation; ISO sequence orthology; ISS sequence or structural similarity

Genes annotated directly (2):
- Git1 (GIT ArfGAP 1): involved in, ISS; ISO
- Mdk (midkine): involved in, ISS; IEA; ISO

Genes annotated directly: involved in, IEA; ISO (4):
- Extl3 (exostosin-like glycosyltransferase 3)
- Reg3g (regenerating family member 3 gamma)
- Siglecg (sialic acid binding Ig-like lectin G)
- Stat3 (signal transducer and activator of transcription 3)

Genes annotated directly: involved in, ISO (6):
- Cd24 (CD24 molecule)
- Dsg2 (desmoglein 2)
- Il17a (interleukin 17A)
- Il33 (interleukin 33)
- Ptpn6 (protein tyrosine phosphatase, non-receptor type 6)
- Reg3b (regenerating family member 3 beta)
